Organism: Mus musculus
Source: miEAA, NPInter mature

microRNAs (6):
mmu-miR-135a-5p, mmu-miR-135b-5p, mmu-miR-3085-3p, mmu-miR-351-5p, mmu-miR-6367, mmu-miR-6394

microRNA set: Gm15648
